# ZNF273 (zinc finger protein 273)

Organism: Homo sapiens
Source: ChEA3 tissue library, upper GI
Content: genes co-expressed with the factor in samples of this tissue

Co-expressed genes (300):
RP1-101G11.2, RP1-303A1.1, RP4-764D2.1, AC130464.1, CFAP92, DCDC1, BCAS4, AC108059.2, GOLGA2P5, WDR70, TRMT9B, CFAP53, KIAA2012, ZG16B, RPL31P35, CEP290, SPAG16, RPL6P7, RP11-805L22.2, CFAP299, PABIR1, BLK, DNAH3, VWA3B, FHAD1,
ALMS1P1, SPCS1, RP11-463H24.1, CEP152, CHCHD6, DDX55P1, SPEF2, COX7B2, TYR, DRD1, HMGB1P3, CCDC39, LDAH, AL356289.1, MEIG1, DNAI3, CCR4, CFC1B, NHLRC4, AURKAP1, ERBB4, ZNF66, GLB1L3, CCDC191, ADAT3,
RPL17P44, CFAP36, PEX10, NACAP5, MNS1, RP11-339B21.8, CSPP1, RP11-163G10.2, CCDC146, TTC16, AADACL2, PDZD7, NANOS1, CFAP263, PUS1, CCDC157, PMS2P6, CFAP251, BEND2, OR4A14P, BEST3, RP11-1072C15.1, SPAG17, CFAP45, CEP126,
RPL13AP23, PPHLN1, OTUD5, RP11-177B4.1, TEN1-CDK3, RP11-483G21.3, LINC00933, CREG2, METRN, ZMYM6, SLC44A5, DNAAF10, RSPH4A, SRL, FRMPD3, VNN1, IK, DNAAF4, RPL18AP7, RP11-452G18.2, SPATA2P1, RP11-147L13.7, MTND6P18, ANKRD36, WDR49,
RP11-341D18.2, RP11-51F16.8, GLCCI1, TRIM60P18, WIPI2, AC006978.6, ANKRD26, BEST2, MALSU1, NEFH, GDF5, DNAH12, MTCO3P13, RP11-286N22.8, DYNC2I1, RP3-375P9.2, TNFRSF9, SAMD11, MRPL44, RP11-112J1.1, RPL21P17, CFAP73, SRSF11, ARL11, CMYA5,
LIN9, RP11-339B9.1, SPDYA, GRM6, SLC25A41, CFAP57, TPCN1, MEIOC, IGSF10, CCDC181, RP11-15J10.8, RP11-10O17.1, CTC-484M2.1, CFAP43, RP11-506B6.7, RPS2P52, ZNF556, CCDC124, RNF32, RPL26P19, RPL23AP61, CTC-329H14.1, CTD-2021K4.1, OVCH2, ABHD3,
GPX8, GTPBP3, TSNAXIP1, SLC25A24, RIBC2, FGF22, GSKIP, RP9P, DNAI7, GABPB2, TTC29, IFT56, CD38, CFAP184, CIB1, CCDC148, RP11-313P13.4, SULT2A1, CIMIP2A, FUT2, CABP7, DNAAF11, DISC1, RPL21P134, AK7,
NBPF2P, BPHL, MAP1LC3B2, IBA57, VWA3A, GIPR, ANKRD11, SLC11A1, TLCD2, PCDHGA1, FGGY, CLDN16, ERGIC2, OAZ3, NBPF9, XPC, CFAP221, C14orf180, RPGR, PACRGL, TRPV3, DDHD1, CCDC180, RBM18, ATPAF1,
UPF2, HSD17B13, RP11-583F2.1, SLC17A7, TNFSF14, SIGLEC11, GPR37L1, ZNF578, NPHP1, ANKRD20A3P, RP11-58E21.1, VPS53, AVIL, ATP2C2, SSTR2, ZNF568, ZNF621, ITK, RAF1, ERO1B, SIRT5, CFAP97D1, RP11-619A10.1, RPAP3, C16orf46,
NLRP8, DNAH11, TUBA4B, SPN, KIF21A, ZNF44, SERPINI2, CLXN, BAIAP3, GGA1, AGAP10P, RPL21P18, ADAMTSL3, VIPR2, RPL21P127, SUDS3, ZNF736, TBC1D20, GATAD1, CIMIP5, ANKRD50, AKAP8L, DHX36, CLCC1, NHLRC3,
HAUS5, NSMCE3, LGR6, SLITRK5, MT-ND3, HEXIM1, TSEN2, LDHAL6CP, PLA2G4D, MED12L, ARL4C, LL0XNC01-131B10.2, RP3-393E18.1, RPS19P3, ATP6V0D2, SMARCA4, IKZF3, TUBGCP5, PPP4R1L, DMRTA1, ITPRIPL2, GON4L, PTCHD4, RAB2A, TSGA10,
KIF27, KLB, ALG13, RP11-17M15.2, TECRL, RPL31P63, ACP7, MAN1C1, CNTRL, MAGED2, CDHR3, FAM81B, RP11-84H6.1, NPIPA5, SLC13A4, BIK, SPOCD1, VEZT, ZNF225, TM2D3, C8orf88, HTN3, MTLN, ATP8B3, ANKRD30BP2
